# nuclear envelope breakdown variant WBPhenotype:0001580

Organism: Caenorhabditis elegans
Source: WormEnrichr library Phenotypes WormBase 2018
Set type: genes associated with a phenotype

Genes (11):
- cdk-1 (Cyclin-dependent kinase 1)
- fbxa-6 (F-box domain-containing protein)
- ima-2 (Importin subunit alpha-2)
- imb-1 (Importin N-terminal domain-containing protein)
- lpin-1 (LNS2/PITP domain-containing protein)
- npp-9 (Nuclear Pore complex Protein)
- npr-30 (G-protein coupled receptors family 1 profile domain-containing protein)
- plk-1 (Serine/threonine-protein kinase plk-1)
- ran-1 (GTP-binding nuclear protein ran-1)
- ran-2 (Ran GTPase-activating protein 2)
- ran-3 (Regulator of chromosome condensation)
